GO term: meiotic mismatch repair
Species: Homo sapiens
Database: Gene Ontology annotations
Description: A system for the identification and correction of base-base mismatches, small insertion-deletion loops, and regions of heterology that are present in duplex DNA formed with strands from two recombining molecules. Correction of the mismatch can result in non-Mendelian segregation of alleles following meiosis.
Identifier: GO:0000710
Parent terms: is a mismatch repair; is a meiosis I cell cycle process
Aspect: biological process
Evidence codes: IDA direct assay; ISS sequence or structural similarity

Genes annotated directly (3):
- PMS2 (PMS1 homolog 2, mismatch repair system component): involved in, IDA PMID:16873062
- MLH1 (mutL homolog 1): involved in, IDA PMID:16873062
- MSH6 (mutS homolog 6): involved in, ISS

Complexes and other annotated entities (1):
- MutLalpha endonuclease complex: involved in, IDA PMID:16873062
